# 12925741-Figure12

Organism: Homo sapiens
Source: Harmonizome dataset GeneSigDB Published Gene Signatures
Set type: PubMedID
Association: gene-PubMedID associations by PubMedID of publication reporting gene signature
Measurement: association by data aggregation

Genes (35):
APOBEC3B IL2RB UBE2H ATOX1 TFRC STARD3 DNAH9 CD59 S100A11 LGALS3 SKIC2 CFLAR NPC1 P4HA1 MVP SELENOW COX6C ANXA7 MYL4 GBP1 EIF2B1 ERP29 GTF2F1 IRF3 KRT18
RAB11B FLOT2 ACVR1 FOLR2 HARS1 GLDC IRF4 EMP3 LY6E CASP3

Study: PMID:12925741
Link: http://genesigdb.org/genesigdb/signaturedetail.jsp?signatureId=12925741-Figure12
